MLXIP (MLX interacting protein)
Homo sapiens, ChEA3 tissue library, urinary

Content: genes co-expressed with the factor in samples of this tissue

Co-expressed genes (300):
CBFA2T2, WDR90, ANKDD1A, MAP3K12, DMWD, RABL2B, INTS11, LY6G5B, GGA1, PROSER3, BRICD5, RP4-800G7.2, ZGLP1, KMT5C, PCSK7, MYO15A, SAMD4B, RILPL1, CCDC120, FLCN, ST3GAL2, FAM229A, SCAMP4, COX6B2, KLHDC4,
GTF2IRD2, MNT, KCNJ14, ZNF789, NRDE2, PRAM1, ASB16, TRPV1, MRNIP, ING5, ORAI2, C3orf62, SPIRE2, APBA3, ANKLE2, SLC35E1, HEMK1, DDX51, GATD1, NTN5, VPS53, CHST12, PDZD7, WHAMM, DZANK1,
PLCXD1, RBM23, FBXL20, CTD-2583A14.11, CERS5, FAM131A, FAM227A, IRGQ, PSPN, SH2D3A, SMPD3, AC092933.4, PANO1, POM121L7P, POMT2, ZNF713, STAG3L1, ZFR2, DAPK2, LAT2, CYB561A3, SCAND2P, SAFB2, DRC8, MIER2,
PIF1, YIPF4, NCBP3, TNFRSF9, FEM1A, EP400P1, SEMA4C, OPA3, C15orf40, LRCH3, TLCD2, MDM4, HINFP, ZDHHC24, FUT2BP, EXOSC6, CASTOR3P, SLC35E3, NARF, CYTH2, RP11-1016B18.1, ARMC9, TRIM73, AC009967.3, LY6G5C,
NBR2, ZBTB8A, TJAP1, RP11-644F5.10, ENDOV, ABCD4, AC006014.8, ZNF445, MPIG6B, AACS, GABPB2, CLK3, STX16, AP006285.1, AP006285.2, GCNA, BCAS4, ZDHHC8BP, GRM6, TMPRSS9, RBM33, ZNF7, IL40, RGS12, AC068044.1,
CENATAC, PGS1, METTL2B, PPP2R3B, DDX39B, PUS1, AGO3, ATXN2, RP11-229P13.2, AC010287.1, ABCB9, MORN3, CA5A, ZBTB25, AZU1, STKLD1, AFG3L1P, WDR73, TRAPPC2, AP1M1, AMD1P4, HEATR9, GPN2, RUNDC1, SIDT2,
TMEM120B, TAF8, TRAF5, CD22, HIF1AN, TSLIG3C, TRIM72, RP5-859M6.1, IZUMO1, SPRYD4, KCNAB3, IDO2, RP11-91P24.1, ADM5, CCNL2, DNAJC5G, PEX26, UQCRHL, CCDC40, AL360294.1, VHLL, LA16C-431H6.6, UBAP1L, CSF2RA, TSPAN10,
RP11-333E13.4, RP11-395P16.1, MSS51, CRCP, ARHGAP42P5, ZNF70, FANCD2OS, RP13-638C3.6, CA6, PMCHL1, DUSP28, MSANTD1, FBXL18, NSUN5P1, CCDC57, ZNF766, PLA2G2C, LETM2, TBC1D17, CABP4, FCAR, ADGRD2, SPACA7, RP11-145A3.4, KCNK6,
RP11-34P1.1, CLCN2, STAG3L5P, EMC3-AS1, PLPP2, RP11-1348G14.1, PBOV1, VENTXP4, NOL9, HSH2D, RP11-266I3.1, P2RX5-TAX1BP3, OR1AB1P, TRMT10B, PRR27, IBA57, HCAR1, NPAP1P3, EPN1, GATAD1, ITGA2B, RP4-675G8.3, AC007325.1, TTLL10, MYL10,
PNLIPP1, RP11-449H3.1, PPP1R27, TNFRSF13C, FAM157A, POLR2J3, BRF1, PCBD2, WDR97, COG8, AP5S1, NSRP1, AC110926.4, INPP5E, ZNF707, ZNF587, ZNF431, LINC02210, AC005176.2, GMEB1, BTBD18, EGFL8, RP11-270M14.1, EIF3EP2, GS1-124K5.10,
TBC1D20, RPL7AP65, YWHAQP5, SPATA31C1, NEK9, SETDB2, TCHP, SRSF4, MYO18A, GFI1B, KLHL35, HMGB1P39, CYP27C1, ZNF382, HERC2, FBXO43, MS4A5, MECP2, TYW5, KRT8P29, XXBAC-BCX105G6.12, RP11-606M12.1, PHC3, MARCHF9, AC006509.7,
IL12RB1, NLRC3, RP11-597G23.1, RP11-430G17.1, EPHA10, TBXA2R, DDX17, ARL5C, TSSK4, MILR1, S1PR2, AC111200.2, RNF207, FTLP10, DBIL5P2, GP6, AC073551.1, FLJ42102, STMND1, CACNA1A, RP13-130D24.1, ZNF557, NT5DC3, RPS20P22, DBF4B
